Gene set: PMC3962840 F5
Species: Homo sapiens
Database: Enrichr library PFOCR Pathways 2023
Study: PMC3962840
Set type: genes read from a pathway figure of a published paper
Resource: https://pfocr.wikipathways.org/

Genes (22):
WDR76, MCM5, DUSP2, H2BC12, PTX3, CDCA4, PELI1, RNF144A, MCM10, CENPO, H2BC21, PKP1, E2F2, H2BC11, ORC6, KRT17, DYNC2I2, JARID2, CCDC14, SERINC3, GFPT2, E2F7
